Organism: Mus musculus
Source: miEAA, miRTarBase mature

microRNAs (1):
mmu-miR-340-5p

microRNA set: 2010107E04Rik
